# meiotic mismatch repair

Organism: Canis lupus familiaris
Source: Gene Ontology annotations
Aspect: biological process
Evidence codes: IEA electronic annotation

A system for the identification and correction of base-base mismatches, small insertion-deletion loops, and regions of heterology that are present in duplex DNA formed with strands from two recombining molecules. Correction of the mismatch can result in non-Mendelian segregation of alleles following meiosis.

Genes annotated directly (1):
- MLH1 (mutL homolog 1): involved in, IEA

Identifier: GO:0000710
Parent terms: is a mismatch repair; is a meiosis I cell cycle process
